Organism: Sus scrofa
Source: Gene Ontology annotations
Aspect: biological process
Evidence codes: IBA biological aspect of ancestor; IEA electronic annotation; ISS sequence or structural similarity

Genes annotated directly (4):
- PRPF39 (pre-mRNA processing factor 39): involved in, IBA
- SFSWAP (splicing factor SWAP): involved in, IBA
- SRSF1 (serine and arginine rich splicing factor 1): involved in, ISS
- A0A287AVU1: involved in, IBA

Genes annotated directly: involved in, IEA (4):
- SNRPC (small nuclear ribonucleoprotein polypeptide C)
- Sus scrofa (pig) U1 spliceosomal RNA (multiple genes)
- PSIP1 (PC4 and SFRS1 interacting protein 1)
- SRSF12 (serine and arginine rich splicing factor 12)

Complexes and other annotated entities (24):
- U1 spliceosomal RNA (ENSSSCG00045035643.1): involved in, IEA
- lncRNA (ENSSSCG00005013713.1): involved in, IEA
- lncRNA (ENSSSCG00060017060.1): involved in, IEA
- snRNA (ENSSSCG00005000393.1): involved in, IEA
- lncRNA (ENSSSCG00070010801.1): involved in, IEA
- U1 spliceosomal RNA (ENSSSCG00005029996.1): involved in, IEA
- U1 spliceosomal RNA (ENSSSCG00005000641.1): involved in, IEA
- U1 spliceosomal RNA (ENSSSCG00005000746.1): involved in, IEA
- partial U1: involved in, IEA
- lncRNA (ENSSSCG00000058798.1): involved in, IEA
- U1 spliceosomal RNA (ENSSSCG00005000661.1): involved in, IEA
- U1 spliceosomal RNA (ENSSSCG00060062929.1): involved in, IEA
- lncRNA (ENSSSCG00045013540.1): involved in, IEA
- U1 spliceosomal RNA (ENSSSCG00005000509.1, ENSSSCG00005000579.1): involved in, IEA
- U1 spliceosomal RNA (ENSSSCG00035058865.1): involved in, IEA
- U1 spliceosomal RNA (ENSSSCG00005000231.1): involved in, IEA
- lncRNA (ENSSSCG00025046619.1): involved in, IEA
- U1 spliceosomal RNA (ENSSSCG00005000516.1): involved in, IEA
- lncRNA (ENSSSCG00050065084.1): involved in, IEA
- lncRNA (ENSSSCG00000044696.1): involved in, IEA
- U1 spliceosomal RNA (ENSSSCG00005000106.1): involved in, IEA
- U1 spliceosomal RNA (ENSSSCG00050013743.1): involved in, IEA
- lncRNA (ENSSSCG00025031375.1): involved in, IEA
- lncRNA (ENSSSCG00070010798.1): involved in, IEA

GO term: mRNA 5'-splice site recognition
Recognition of the intron 5'-splice site by components of the assembling spliceosome.
Identifier: GO:0000395
Synonyms: nuclear mRNA 5' splice site recognition; nuclear mRNA 5'-splice site recognition
Parent terms: is a mRNA splice site recognition; part of mRNA cis splicing, via spliceosome
